Organism: Gallus gallus
Source: Gene Ontology annotations
Aspect: biological process
Evidence codes: IEA electronic annotation

Genes annotated directly (1):
- VPS35 (VPS35 retromer complex component): involved in, IEA

GO term: regulation of terminal button organization
Any process that modulates the frequency, rate or extent of terminal button organization.
Identifier: GO:2000331
Synonyms: regulation of bouton organization; regulation of presynaptic bouton organization; regulation of synaptic bouton organization; regulation of terminal bouton organization; regulation of terminal button organisation
Parent terms: is a regulation of presynapse organization
Regulates: regulates terminal button organization
